Factor: JUND (JunD proto-oncogene, AP-1 transcription factor subunit) (part 7 of 7)
Species: Homo sapiens
Database: GTRD 20.06
Method: at least one ChIP-seq meta-cluster of the factor in the promoter, -1000 to +100 bp from the transcription start site

Bound genes, continued:
SLC75A1 SLC7A11 SLC7A2 SLC7A5 SLC7A5P1 SLC7A6 SLC7A6OS SLC7A7 SLC7A8 SLC7A9 SLC8A2 SLC8A3 SLC8B1 SLC9A1 SLC9A2 SLC9A3-OT1 SLC9A5 SLC9A6 SLC9A7 SLC9A7P1 SLC9A8 SLC9A9 SLC9B1 SLC9B2 SLC9C2
SLC9D1 SLCO1B1 SLCO1B3 SLCO2B1 SLCO3A1 SLCO4A1 SLCO4A1-AS1 SLCO4C1 SLCO5A1 SLCO5A1-AS1 SLEAR SLF1 SLF2 SLFN11 SLFN12 SLFN12L SLFN13 SLFN5 SLIRP SLIRP-OT1 SLIT3 SLITRK3 SLITRK4 SLITRK6 SLMAP
SLPI SLTM SLU7 SLX4 SLX4IP SLX9 SMAD1 SMAD2 SMAD3 SMAD3-AS1 SMAD4 SMAD5 SMAD6 SMAD7 SMAGP SMAP1 SMAP2 SMARCA1 SMARCA2 SMARCA4 SMARCAD1 SMARCAD1-DT SMARCAL1 SMARCB1 SMARCC1
SMARCC2 SMARCD1 SMARCD2 SMARCD3 SMARCE1 SMARCE1P3 SMBD1P SMC1A SMC1B SMC2 SMC3 SMC4 SMC5 SMC6 SMCHD1 SMCO1 SMCO2 SMCO4 SMCR8 SMG1 SMG1P1 SMG1P3 SMG1P5 SMG1P7 SMG5
SMG6 SMG7 SMG7-AS1 SMG8 SMG9 SMIM10 SMIM10L1 SMIM10L2A SMIM10L2B SMIM12 SMIM13 SMIM14 SMIM14-DT SMIM15 SMIM18 SMIM19 SMIM2-AS1 SMIM20 SMIM26 SMIM29 SMIM29-AS1 SMIM3 SMIM30 SMIM31 SMIM35
SMIM36 SMIM47 SMIM5 SMIM7 SMKR1 SMLR1 SMNDC1 SMNP SMO SMOX SMPD1 SMPD2 SMPD3 SMPD4 SMPD4BP SMPDL3B SMS SMTNL2 SMU1 SMUG1 SMUG1-AS1 SMURF1 SMURF2 SMYD2 SMYD3
SMYD3-AS1 SMYD4 SMYD5 SNAI1 SNAI2 SNAI3-AS1 SNAP23 SNAP25 SNAP25-AS1 SNAP29 SNAP47 SNAPC1 SNAPC2 SNAPC3 SNAPC4 SNAPC5 SNAPIN SNCA SNCAIP-AS3 SNCB SNCG SND1 SNF8 SNHG1 SNHG10
SNHG11 SNHG12 SNHG15 SNHG16 SNHG17 SNHG19 SNHG20 SNHG21 SNHG25 SNHG26 SNHG28 SNHG29 SNHG3 SNHG31 SNHG32 SNHG33 SNHG35 SNHG4 SNHG5 SNHG7 SNHG8 SNIP1 SNORA11B SNORA13 SNORA14B
SNORA16A SNORA17A SNORA17B SNORA18 SNORA21 SNORA24 SNORA24B SNORA26 SNORA3C SNORA4 SNORA40 SNORA40C SNORA44 SNORA48 SNORA49 SNORA50C SNORA57 SNORA62 SNORA63 SNORA64 SNORA65 SNORA71E SNORA73A SNORA73B SNORA74B
SNORA78 SNORA7A SNORA80B SNORA80D SNORA80E SNORA84 SNORA9 SNORC SNORD10 SNORD101 SNORD104 SNORD11 SNORD113-5 SNORD114-1 SNORD114-11 SNORD114-12 SNORD114-13 SNORD114-15 SNORD114-16 SNORD114-18 SNORD114-19 SNORD114-20 SNORD114-21 SNORD114-22 SNORD114-23
SNORD114-24 SNORD114-26 SNORD114-27 SNORD114-28 SNORD114-29 SNORD114-31 SNORD114-5 SNORD115-46 SNORD118 SNORD12B SNORD12C SNORD13 SNORD13P3 SNORD15A SNORD16 SNORD17 SNORD18A SNORD1C SNORD2 SNORD22 SNORD25 SNORD26 SNORD27 SNORD28 SNORD30
SNORD35B SNORD36A SNORD36B SNORD36C SNORD37 SNORD38C SNORD3J SNORD41 SNORD42B SNORD43 SNORD45B SNORD45C SNORD46 SNORD48 SNORD52 SNORD54 SNORD55 SNORD56 SNORD57 SNORD58B SNORD59A SNORD60 SNORD65 SNORD65C SNORD70
SNORD83B SNORD84 SNORD86 SNORD92 SNORD93 SNORD95 SNRK SNRNP200 SNRNP25 SNRNP27 SNRNP35 SNRNP40 SNRNP48 SNRNP70 SNRPA SNRPA1 SNRPA1-DT SNRPB SNRPB2 SNRPC SNRPD1 SNRPD2 SNRPD3 SNRPE SNRPF
SNRPF-DT SNRPG SNRPN SNTB1 SNTB2 SNTG1 SNU13 SNUPN SNURF SNW1 SNX1 SNX10 SNX10-AS1 SNX11 SNX12 SNX13 SNX14 SNX15 SNX16 SNX17 SNX18 SNX19 SNX2 SNX21 SNX22
SNX24 SNX25 SNX25P1 SNX27 SNX29 SNX29P2 SNX3 SNX30 SNX30-DT SNX31 SNX33 SNX4 SNX5 SNX6 SNX8 SNX9 SNX9-AS1 SOAT1 SOAT2 SOCS1 SOCS2 SOCS2-AS1 SOCS3 SOCS3-DT SOCS4
SOCS5 SOCS5P1 SOCS6 SOCS7 SOD1 SOD2 SOD3 SON SORBS1 SORBS2 SORBS3 SORCS2 SORD SORD2P SORL1 SORL1-AS1 SORT1 SOS1 SOS2 SOSTDC1 SOWAHC SOX10 SOX11 SOX12 SOX13
SOX15 SOX2 SOX2-OT SOX5 SOX5-AS1 SOX6 SOX8 SOX9 SOX9-AS1 SP1 SP100 SP110 SP140L SP2 SP3 SP4 SP5 SP6 SP7 SP8 SPA17 SPACA3 SPACA4 SPACA5 SPACA6
SPACA9 SPAG1 SPAG16 SPAG4 SPAG5 SPAG7 SPAG8 SPAG9 SPARC SPART SPART-AS1 SPAST SPATA1 SPATA13 SPATA17 SPATA17-AS1 SPATA2 SPATA20 SPATA24 SPATA25 SPATA31A6 SPATA31G1 SPATA33 SPATA4 SPATA41
SPATA6 SPATA6L SPATA7 SPATC1L SPATS2 SPATS2L SPC24 SPC25 SPCS1 SPCS2 SPCS3 SPCS3-AS1 SPDEF SPDL1 SPDYA SPDYC SPECC1 SPECC1-DT SPECC1L SPECC1L-ADORA2A SPEF1 SPEF2 SPEG SPEM3 SPEN
SPESP1 SPG11 SPG21 SPHK1 SPHK2 SPI1 SPICE1 SPIDR SPIN1 SPIN2B SPIN3 SPIN4 SPINDOC SPINK13 SPINK4 SPINK5 SPINK9 SPINT2 SPIRE1 SPIRE2 SPMAP2L SPMIP4 SPMIP5 SPMIP8 SPN
SPNS1 SPNS2 SPNS3 SPOCD1 SPOCK1 SPOCK2 SPON2 SPOP SPOPL SPOUT1 SPP1 SPP2 SPPL2A SPPL2B SPPL3 SPR SPRED1 SPRED2 SPRED3 SPRING1 SPRR3 SPRTN SPRY1 SPRY2 SPRY4
SPRYD3 SPRYD4 SPRYD7 SPSB1 SPSB3 SPSB4 SPTA1 SPTAN1 SPTB SPTBN1 SPTBN4 SPTBN5 SPTLC1 SPTLC2 SPTSSA SPTY2D1 SPX SQLE SQLE-DT SQOR SQSTM1 SRA1 SRARP SRBD1 SRC
SRCAP SRCAP-AS1 SRCIN1 SRD5A1 SRD5A3 SRD5A3-AS1 SREBF1 SREBF2 SREK1 SREK1IP1 SRF SRFBP1 SRGAP1 SRGAP2 SRGAP3 SRGAP3-AS2 SRGN SRI SRL SRM SRP14 SRP14-DT SRP19 SRP54 SRP68
SRP72 SRP72P1 SRP72P2 SRP9 SRPK1 SRPK2 SRPRA SRPRB SRPX2 SRR SRRD SRRM1 SRRM2 SRRM2-AS1 SRRM3 SRRM4 SRRM5 SRRT SRSF1 SRSF10 SRSF11 SRSF2 SRSF3 SRSF4 SRSF5
SRSF6 SRSF7 SRSF8 SRSF9 SRXN1 SS18 SS18L1 SS18L2 SSB SSBP1 SSBP2 SSBP3 SSBP4 SSC4D SSC5D SSH1 SSH2 SSH3 SSMEM1 SSNA1 SSPN SSPN-AS1 SSPOP SSR1 SSR1P2
SSR2 SSR3 SSR4 SSR4P1 SSRP1 SST SSTR1 SSTR5 SSTR5-AS1 SSU72 SSU72-AS1 SSUH2 SSX2IP ST13 ST20 ST20-MTHFS ST3GAL1 ST3GAL2 ST3GAL3 ST3GAL4 ST3GAL5 ST3GAL6 ST6GAL1 ST6GAL2 ST6GALNAC1
ST6GALNAC6 ST7-AS1 ST7-AS2 ST7-OT4 ST7L ST8SIA1 ST8SIA4 ST8SIA5 ST8SIA6-AS1 STAB1 STAB2 STAC2 STAC3 STAG1 STAG1-DT STAG2 STAG3L3 STAG3L4 STAG3L5P STAM STAM-DT STAM2 STAMBP STAP2 STAR
STARD10 STARD13 STARD13-AS STARD3 STARD3NL STARD4 STARD5 STARD6 STARD7 STARD8 STARD9 STAT1 STAT2 STAT3 STAT4 STAT4-AS1 STAT5A STAT5B STAT6 STAU1 STAU2 STAU2-AS1 STC1 STC2 STEAP1
STEAP1B-AS1 STEAP2 STEAP2-AS1 STEAP3 STEEP1 STIL STIM1 STIM1-AS1 STIM2 STIM2-AS1 STIMATE STIMATE-MUSTN1 STIP1 STK10 STK11 STK11IP STK16 STK17A STK17B STK24 STK25 STK26 STK3 STK31 STK32B
STK32C STK33 STK35 STK36 STK38L STK4 STK4-DT STK40 STKLD1 STMN1 STMN2 STMN3 STMN4 STMND1 STMP1 STN1 STOM STOML1 STOML2 STON2 STOX1 STPG1 STPG2 STPG4 STRA6
STRADA STRADB STRAP STRBP STRC STRIP1 STRIP2 STRN STRN3 STRN4 STT3A STT3A-AS1 STT3B STUB1 STUM STX10 STX12 STX16 STX16-NPEPL1 STX17 STX18 STX18-AS1 STX19 STX1A STX1B
STX2 STX3 STX4 STX5 STX5-DT STX6 STX7 STX8 STXBP1 STXBP2 STXBP3 STXBP4 STXBP5 STXBP5-AS1 STXBP6 STYK1 STYX STYXL1 SUB1 SUCLA2 SUCLA2-AS1 SUCLG1 SUCLG2-DT SUCO SUDS3
SUFU SUGCT SUGCT-AS1 SUGP1 SUGP2 SUGT1 SUGT1-DT SUGT1P1 SUGT1P3 SUGT1P4-STRA6LP SUGT1P4-STRA6LP-CCDC180 SULF1 SULF2 SULT1A1 SULT1A2 SULT1B1 SULT1C4 SULT1E1 SULT2A1 SULT2B1 SULT4A1 SULT6B1 SUMF2 SUMO1 SUMO2
SUMO3 SUN1 SUN2 SUN3 SUOX SUPT16H SUPT20H SUPT3H SUPT4H1 SUPT5H SUPT6H SUPT7L SUPV3L1 SURF1 SURF2 SURF4 SURF6 SUSD1 SUSD4 SUSD6 SUV39H1 SUV39H2 SUZ12 SV2C SVBP
SVIL SVIL-AS1 SVIP SVOP SWAP70 SWI5 SWSAP1 SWT1 SYAP1 SYBU SYCE1L SYCE2 SYCE3 SYCP2L SYCP3 SYDE1 SYDE2 SYF2 SYK SYMPK SYN1 SYN2 SYN3 SYNC SYNCRIP
SYNCRIPP1 SYNE1 SYNE2 SYNE3 SYNE4 SYNGAP1 SYNGR1 SYNGR2 SYNGR3 SYNGR4 SYNJ1 SYNJ2 SYNJ2BP SYNJ2BP-COX16 SYNM SYNPO SYNPO2 SYNPO2L-AS1 SYNRG SYP SYPL1 SYPL1P2 SYS1 SYS1-DBNDD2 SYT1
SYT12 SYT14 SYT17 SYT4 SYT5 SYT7 SYT8 SYTL1 SYTL2 SYTL3 SYTL5 SYVN1 SZRD1 SZT2 SZT2-AS1 TAAR3P TAAR4P TAB1 TAB2 TAB3 TAC1 TACC1 TACC2 TACC3 TACO1
TACR1 TACR1-AS1 TACR2 TACSTD2 TADA1 TADA2A TADA2B TADA3 TAF1 TAF10 TAF11 TAF12 TAF13 TAF15 TAF1A TAF1A-AS1 TAF1B TAF1C TAF1D TAF2 TAF3 TAF4 TAF4B TAF5 TAF5L
TAF6 TAF6L TAF7 TAF8 TAF9 TAF9B TAFA2 TAFA5 TAFAZZIN TAGAP-AS1 TAGLN TAGLN2 TAL1 TALDO1 TAMALIN TAMM41 TANC1 TANC2 TANGO2 TANGO6 TANK TAOK1 TAOK2 TAOK3 TAP1
TAP2 TAPBP TAPT1 TARBP1 TARBP2 TARDBP TARID TARS1 TARS2 TARS3 TAS1R1 TAS2R2 TAS2R62P TAS2R63P TASOR TASOR2 TASP1 TAT TAT-AS1 TATDN1 TATDN2 TATDN3 TAX1BP1 TAX1BP1-AS1 TAX1BP3
TBC1D1 TBC1D10A TBC1D10B TBC1D12 TBC1D13 TBC1D14 TBC1D15 TBC1D16 TBC1D17 TBC1D19 TBC1D2 TBC1D20 TBC1D22A TBC1D22B TBC1D23 TBC1D24 TBC1D25 TBC1D2B TBC1D31 TBC1D32 TBC1D4 TBC1D5 TBC1D8 TBC1D8-AS1 TBC1D8B
TBC1D9 TBC1D9B TBCA TBCB TBCC TBCCD1 TBCD TBCEL TBCK TBK1 TBKBP1 TBL1X TBL1XR1 TBL2 TBL3 TBP TBPL1 TBPL2 TBX1 TBX10 TBX15 TBX18 TBX2 TBX20 TBX21
TBX3 TBX6 TBXAS1 TCAF1 TCAIM TCAM1P TCEA1 TCEA2 TCEA3 TCEAL3 TCEAL4 TCEAL7 TCEAL8 TCEAL9 TCEANC TCEANC2 TCERG1 TCERG1L TCF12 TCF19 TCF25 TCF3 TCF4 TCF4-AS1 TCF7
TCF7L1 TCF7L2 TCFL5 TCHHL1 TCHP TCIM TCIRG1 TCN2 TCOF1 TCP1 TCP11 TCP11L1 TCP11L2 TCTA TCTN1 TCTN2 TCTN3 TDG TDO2 TDP1 TDP2 TDRD10 TDRD3 TDRD5 TDRD7
TDRKH TDRKH-AS1 TDRP TEAD1 TEAD2 TEAD3 TEAD4 TEC TECPR1 TECPR2 TECR TEDC1 TEDC2 TEF TEFM TEKT1 TEKT3 TEKT5 TEKTIP1 TELO2 Telomerase-vert TEMN3-AS1 TENM1 TENM2 TENM3
TENM4-AS1 TENT2 TENT4A TENT4B TENT5A TENT5B TEP1 TEPSIN TERC TERF1 TERF2 TES TESC TESK1 TESMIN TET1 TET2 TET3 TEX10 TEX11 TEX12 TEX14 TEX14BP TEX15 TEX19
TEX2 TEX22 TEX26 TEX26-AS1 TEX26-AS2 TEX261 TEX264 TEX30 TEX38 TEX41 TEX50 TEX52 TEX9 TF TFAM TFAP2A TFAP2C TFAP2D TFAP4 TFB1M TFB2M TFCP2 TFCP2L1 TFDP1 TFDP2
TFE3 TFEB TFF1 TFF3 TFG TFIP11 TFIP11-DT TFPI TFPI2 TFPT TFR2 TFRC TG TGDS TGFA TGFB1 TGFB1I1 TGFB2 TGFB3 TGFBI TGFBR1 TGFBR2 TGFBR3 TGIF1 TGIF2
TGIF2-RAB5IF TGILR TGM2 TGM5 TGOLN2 TGS1 TH2LCRR THADA THAP1 THAP10 THAP11 THAP12 THAP2 THAP3 THAP4 THAP5 THAP6 THAP7 THAP7-AS1 THAP8 THAP9 THAP9-AS1 THBD THBS1 THBS2
THBS3 THBS3-AS1 THBS4 THBS4-AS1 THEM4 THEM6 THG1L THNSL1 THNSL2 THOC1 THOC2 THOC3 THOC5 THOC6 THOP1 THPO THRA THRAP3 THRB THSD4 THSD7A THTPA THUMPD1 THUMPD2 THUMPD3
THUMPD3-AS1 THYN1 TIA1 TIAF1 TIAL1 TIAL1P1 TICAM1 TICAM2 TICRR TIFA TIGAR TIGD1 TIGD2 TIGD3 TIGD4 TIGD5 TIGD6 TIGD7 TIGIT TIMCC TIMELESS TIMM10 TIMM10B TIMM13 TIMM17A
TIMM17B TIMM21 TIMM22 TIMM23 TIMM23B TIMM29 TIMM44 TIMM50 TIMM8A TIMM8B TIMM9 TIMMDC1 TIMP1 TIMP2 TIMP3 TINAGL1 TINF2 TIPARP TIPE1 TIPE2 TIPIN TIPRL TIRAP TJAP1 TJP1
TJP2 TJP3 TK1 TK2 TKFC TKT TLCD1 TLCD2 TLCD3A TLCD3B TLCD4 TLCD4-RWDD3 TLCD5 TLDC2 TLE1 TLE1-DT TLE2 TLE3 TLE4 TLE6 TLK1 TLK2 TLL2 TLN1 TLN2
TLNRD1 TLR1 TLR10 TLR3 TLR4 TLR5 TLR6 TLX3 TM2D1 TM2D2 TM2D3 TM4SF1 TM4SF1-AS1 TM4SF19 TM4SF19-AS1 TM4SF20 TM4SF4 TM4SF5 TM7SF2 TM7SF3 TM9SF1 TM9SF2 TM9SF3 TM9SF4 TMA16
TMA7 TMA7B TMBIM1 TMBIM4 TMBIM6 TMC1 TMC4 TMC5 TMC6 TMC7 TMC8 TMCC1 TMCC1-DT TMCC2 TMCC3 TMCO1 TMCO2 TMCO4 TMCO5A TMCO6 TMED1 TMED10 TMED2 TMED3 TMED4
TMED5 TMED7 TMED7-TICAM2 TMED8 TMED9 TMEFF1 TMEFF2 TMEM100 TMEM101 TMEM102 TMEM105 TMEM106A TMEM106B TMEM106C TMEM107 TMEM109 TMEM109-DT TMEM11 TMEM11-DT TMEM114 TMEM115 TMEM116 TMEM117 TMEM120A TMEM120B
TMEM121 TMEM121B TMEM123 TMEM125 TMEM126A TMEM126B TMEM127 TMEM128 TMEM129 TMEM130 TMEM131 TMEM132A TMEM132B TMEM134 TMEM135 TMEM138 TMEM139 TMEM140 TMEM141 TMEM143 TMEM144 TMEM145 TMEM147 TMEM147-AS1 TMEM14A
TMEM14B TMEM14B-DT TMEM14C TMEM150A TMEM150B TMEM154 TMEM156 TMEM158 TMEM160 TMEM161A TMEM161B TMEM161B-DT TMEM164 TMEM165 TMEM167A TMEM167B TMEM168 TMEM169 TMEM17 TMEM170A TMEM170B TMEM171 TMEM175 TMEM177 TMEM178A
TMEM179 TMEM179B TMEM18 TMEM18-DT TMEM181 TMEM182 TMEM183A TMEM184A TMEM184B TMEM184C TMEM185B TMEM186 TMEM187 TMEM190 TMEM191A TMEM198 TMEM198B TMEM200A TMEM200B TMEM200C TMEM201 TMEM203 TMEM205 TMEM208 TMEM209
TMEM212 TMEM214 TMEM216 TMEM217 TMEM218 TMEM219 TMEM220 TMEM222 TMEM223 TMEM230 TMEM232 TMEM234 TMEM237 TMEM238 TMEM242 TMEM243 TMEM244 TMEM245 TMEM248 TMEM25 TMEM250 TMEM253 TMEM254 TMEM256 TMEM258
TMEM259 TMEM260 TMEM263 TMEM263-DT TMEM266 TMEM266-AS1 TMEM267 TMEM268 TMEM272 TMEM273 TMEM277P TMEM30A-DT TMEM33 TMEM35B TMEM37 TMEM38A TMEM38B TMEM39A TMEM39B TMEM40 TMEM41A TMEM41B TMEM42 TMEM43 TMEM44
TMEM45A TMEM47 TMEM50A TMEM50B TMEM51 TMEM51-AS1 TMEM52 TMEM52B TMEM53 TMEM59 TMEM59L TMEM60 TMEM62 TMEM63A TMEM63B TMEM63C TMEM64 TMEM65 TMEM67 TMEM68 TMEM69 TMEM70 TMEM71 TMEM72 TMEM72-AS1
TMEM74 TMEM74B TMEM78 TMEM79 TMEM80 TMEM82 TMEM86A TMEM86B TMEM87A TMEM87B TMEM88 TMEM8B TMEM9 TMEM91 TMEM94 TMEM97 TMEM97P1 TMEM98 TMEM9B TMF1 TMIGD3 TMLHE TMOD1 TMOD2 TMOD3
TMPO TMPO-AS1 TMPOP2 TMPPE TMPRSS11BNL TMPRSS11F TMPRSS13 TMPRSS4 TMPRSS6 TMPRSS9 TMSB10 TMSB4X TMSB4XP4 TMT1A TMT1B TMTC2 TMTC3 TMTC4 TMUB1 TMUB2 TMX1 TMX2 TMX2-CTNND1 TMX3 TMX4
TNC TNF TNFAIP1 TNFAIP2 TNFAIP3 TNFAIP6 TNFAIP8 TNFRSF10A TNFRSF10A-DT TNFRSF10B TNFRSF10B-AS1 TNFRSF10C TNFRSF10D TNFRSF11A TNFRSF11B TNFRSF12A TNFRSF13C TNFRSF17 TNFRSF19 TNFRSF1A TNFRSF1B TNFRSF21 TNFRSF25 TNFRSF6B TNFRSF8
TNFRSF9 TNFSF12 TNFSF12-TNFSF13 TNFSF13B TNFSF4 TNFSF9 TNIK TNIP1 TNIP2 TNIP3 TNK1 TNK2 TNKS TNKS2 TNKS2-DT TNNC2 TNNT1 TNNT2 TNPO1 TNPO1P1 TNPO2 TNPO3 TNRC18 TNRC6A TNRC6B
TNRC6C TNRC6C-AS1 TNS1 TNS2 TNS2-AS1 TNS3 TNS4 TNXB TOB1 TOB1-AS1 TOB2 TOE1 TOGARAM1 TOGARAM2 TOLLIP TOLLIP-DT TOM1 TOM1L1 TOM1L2 TOMM20 TOMM20L TOMM22 TOMM22P6 TOMM34 TOMM40
TOMM40L TOMM5 TOMM6 TOMM6P1 TOMM7 TOMM70 TONSL TOP1 TOP1MT TOP2A TOP2B TOP3A TOP3B TOP6BL TOPBP1 TOPORS TOR1A TOR1AIP1 TOR1AIP2 TOR1B TOR2A TOR3A TOR4A TOX3 TOX4
TP53 TP53BP1 TP53BP2 TP53I11 TP53I13 TP53I3 TP53INP1 TP53INP2 TP53RK TP53TG1 TP73 TPBG TPCN1 TPCN2 TPD52 TPD52L1 TPD52L2 TPGS1 TPGS2 TPH2 TPI1 TPI1P2 TPK1 TPM1 TPM2
TPM3 TPM3P9 TPM4 TPMT TPP1 TPP2 TPPP TPPP3 TPR TPRA1 TPRG1 TPRG1L TPRKB TPRKBP1 TPRN TPRXL TPSG1 TPST1 TPST2 TPT1 TPTE2-AS1 TPTEP1 TPX2 TRA2A TRA2B
TRABD TRABD-AS1 TRABD2B TRAC TRADD TRAF1 TRAF2 TRAF3 TRAF3IP2 TRAF3IP2-AS1 TRAF4 TRAF6 TRAF7 TRAFD1 TRAIP TRAJ1 TRAJ11 TRAJ12 TRAJ2 TRAJ22 TRAJ23 TRAJ49 TRAJ61 TRAJ7 TRAK1
TRAK2 TRAM1 TRAM1L1 TRAM2 TRAM2-AS1 TRANK1 TRAP1 TRAPPC1 TRAPPC10 TRAPPC11 TRAPPC12 TRAPPC13 TRAPPC14 TRAPPC2 TRAPPC2B TRAPPC2L TRAPPC3 TRAPPC4 TRAPPC5 TRAPPC6A TRAPPC6B TRAPPC8 TRAPPC9 TRAV13-1 TRAV13-2
TRAV18 TRAV2 TRAV29DV5 TRAV39 TRAV40 TRAV8-2 TRAV8-4 TRAV8-6 TRBJ2-1 TRBJ2-2 TRBJ2-2P TRBV12-1 TRBV12-2 TRBV12-4 TRBV13 TRBV14 TRBV21OR9-2 TRBV30 TRBV8-1 TRCR1 TRD-AS1 TRDMT1 TRERF1 TREX1 TREX2
TRGJ1 TRGJP2 TRGV1 TRGV11 TRGV5 TRGV7 TRGV8 TRGV9 TRIAP1 TRIB1 TRIB2 TRIB3 TRIDDENT TRIL TRIM11 TRIM13 TRIM14 TRIM15 TRIM16 TRIM16L TRIM2 TRIM21 TRIM22 TRIM23 TRIM24
TRIM25 TRIM26 TRIM27 TRIM28 TRIM29 TRIM3 TRIM31 TRIM32 TRIM33 TRIM34 TRIM35 TRIM36 TRIM37 TRIM39 TRIM4 TRIM40 TRIM41 TRIM44 TRIM46 TRIM47 TRIM5 TRIM50 TRIM52 TRIM56 TRIM59
TRIM59-IFT80 TRIM6 TRIM6-TRIM34 TRIM62 TRIM65 TRIM66 TRIM67 TRIM68 TRIM69 TRIM7 TRIM8 TRIM9 TRIML2 TRIO TRIOBP TRIP10 TRIP11 TRIP12 TRIP13 TRIP4 TRIP6 TRIQK TRIR TRIT1 TRMO
TRMT1 TRMT10A TRMT10B TRMT10C TRMT11 TRMT112 TRMT112P2 TRMT13 TRMT1L TRMT2A TRMT2B TRMT44 TRMT5 TRMT6 TRMT61A TRMT61B TRMU TRNAU1AP TRNP1 TRNT1 TROAP TRPC1 TRPC4AP TRPC6P5 TRPC6P7
TRPM1 TRPM3 TRPM4 TRPM7 TRPM8 TRPS1 TRPT1 TRPV2 TRPV3 TRRAP TRUB1 TRUB2 TSACC TSC1 TSC2 TSC22D1 TSC22D1-AS1 TSC22D2 TSC22D3 TSC22D4 TSEN15 TSEN2 TSEN34 TSEN54 TSFM
TSG101 TSGA10 TSHR TSHZ1 TSHZ2 TSKU TSKU-AS1 TSLIG1 TSLIG2 TSLIG3B TSLIG3C TSLP TSN TSNARE1 TSNAX TSNAX-DISC1 TSNAX-DT TSNAXIP1 TSPAN1 TSPAN10 TSPAN12 TSPAN13 TSPAN14 TSPAN15 TSPAN17
TSPAN18 TSPAN19 TSPAN3 TSPAN31 TSPAN33 TSPAN4 TSPAN5 TSPAN6 TSPAN7 TSPAN8 TSPAN9 TSPEAR-AS1 TSPOAP1 TSPOAP1-AS1 TSPY26P TSPYL1 TSPYL2 TSPYL4 TSPYL6 TSR1 TSR2 TSR3 TSSC4 TSSK3 TSSK6
TST TSTD1 TSTD2 TSTD3 TTBK1 TTBK2 TTC1 TTC13 TTC14 TTC14-DT TTC16 TTC17 TTC19 TTC21A TTC21B TTC22 TTC23 TTC23-AS1 TTC23L TTC23L-AS1 TTC27 TTC28 TTC28-AS1 TTC29 TTC3
TTC31 TTC32 TTC33 TTC36 TTC36-AS1 TTC38 TTC39A TTC39C TTC39C-AS1 TTC4 TTC41P TTC5 TTC6 TTC7A TTC7B TTC7B-AS1 TTC8 TTC9 TTC9-DT TTC9C TTF1 TTF2 TTI1 TTI2 TTK
TTL TTLL1 TTLL1-AS1 TTLL10 TTLL10-AS1 TTLL11 TTLL11-IT1 TTLL12 TTLL13 TTLL3 TTLL4 TTLL5 TTLL6 TTLL7 TTLL7-IT1 TTLL8 TTLL9 TTPA TTPAL TTR TTYH1 TTYH3 TUBA1A TUBA1B TUBA1C
TUBA3FP TUBA4A TUBA4B TUBAL3 TUBB TUBB2A TUBB2B TUBB3 TUBB4A TUBB4B TUBB8 TUBB8P1 TUBD1 TUBE1 TUBG1 TUBG1P TUBG2 TUBGCP2 TUBGCP3 TUBGCP4 TUBGCP5 TUBGCP6 TUFM TUFT1 TULP2
TULP3 TULP4 TUSC1 TUSC2 TUSC3 TUT1 TUT4 TUT7 TVP23A TVP23B TVP23C TVP23C-CDRT4 TWF1 TWF2 TWF2-DT TWNK TXK TXLNA TXLNB TXLNG TXN TXN2 TXNDC11 TXNDC12 TXNDC15
TXNDC16 TXNDC17 TXNDC2 TXNDC5 TXNDC8 TXNDC9 TXNIP TXNL1 TXNL4A TXNL4B TXNRD1 TXNRD1-AS1 TXNRD2 TXNRD3 TYK2 TYMP TYMS TYRO3 TYRP1 TYSND1 TYW1 TYW1B TYW2 TYW3 TYW5
TZMP1 U2AF1L4 U2AF2 U2SURP U2SURP-AS1 U3 U47924.1 U47924.2 U62317.1 U7 U8 U91324.1 U91328.3 UACA UAP1 UAP1L1 UBA1 UBA2 UBA3 UBA5 UBA52 UBA6 UBA6-DT UBAC1 UBAC2
UBAC2-AS1 UBALD1 UBALD2 UBAP1 UBAP2 UBAP2L UBASH3A UBASH3B UBB UBC UBE2A UBE2B UBE2C UBE2D1 UBE2D2 UBE2D3 UBE2D4 UBE2E1 UBE2E2 UBE2E2-DT UBE2E3 UBE2F UBE2F-SCLY UBE2FP3 UBE2G1
UBE2G2 UBE2H UBE2I UBE2I-AS1 UBE2J1 UBE2J2 UBE2K UBE2L3 UBE2L5 UBE2L6 UBE2M UBE2N UBE2O UBE2Q1 UBE2Q2 UBE2Q2P1 UBE2R2 UBE2R2-AS1 UBE2S UBE2T UBE2V1 UBE2V1P4 UBE2V2 UBE2W UBE2WP1
UBE2Z UBE3A UBE3B UBE3C UBE3D UBE4A UBE4B UBFD1 UBIAD1 UBL3 UBL4A UBL5 UBL7 UBL7-DT UBLCP1 UBN1 UBN2 UBOX5 UBP1 UBQLN1 UBQLN1-AS1 UBQLN2 UBQLN4 UBR1 UBR2
UBR3 UBR4 UBR5 UBR7 UBTD1 UBTF UBXN1 UBXN10 UBXN11 UBXN2A UBXN2B UBXN4 UBXN6 UBXN7 UBXN8 UCA1 UCHL1 UCHL1-DT UCHL3 UCHL5 UCK1 UCK2 UCKL1 UCKL1-AS1 UCN2
UCP2 UCP3 UEVLD UFC1 UFD1 UFD1-AS1 UFL1 UFM1 UFSP1 UFSP2 UGCG UGDH UGDH-AS1 UGGT1 UGGT2 UGP2 UGT1A1 UGT1A3 UGT1A4 UGT1A6 UGT1A9 UGT2A2 UGT2A3 UGT2B10 UGT2B11
UGT2B15 UGT2B17 UGT2B28 UGT2B4 UGT2B7 UGT3A1 UHMK1 UHRF1 UHRF2 UICLM UIMC1 ULBP1 ULBP2 ULBP3 ULK1 ULK2 ULK3 ULK4 UMAD1 UMLILO UMODL1 UMPS UNC119 UNC119B UNC13A
UNC13B UNC13D UNC45A UNC50 UNC5A UNC5B UNC5B-AS1 UNC5CL UNC79 UNC80 UNC93A UNC93B1 UNG UNK UNKL UNKL-AS1 UPB1 UPF1 UPF2 UPF3A UPF3B UPP1 UPP2 UPP2-IT1 UPRT
UQCC1 UQCC2 UQCC3 UQCC4 UQCC5 UQCC6 UQCR10 UQCR11 UQCRB UQCRB-AS1 UQCRBP2 UQCRC1 UQCRC2 UQCRFS1-DT UQCRH UQCRQ URB1 URB2 URGCP URGCP-MRPS24 URI1 URM1 UROD UROS USB1
USE1 USF1 USF2 USF3 USH1C USH1G USHBP1 USO1 USP1 USP10 USP11 USP12 USP13 USP14 USP15 USP16 USP19 USP2 USP2-AS1 USP20 USP21 USP22 USP24 USP25 USP27X
USP27X-DT USP28 USP3 USP3-AS1 USP30 USP31 USP32 USP33 USP34 USP34-DT USP35 USP36 USP37 USP38 USP38-DT USP39 USP4 USP40 USP42 USP43 USP44 USP45 USP46 USP46-DT USP47
USP48 USP49 USP5 USP53 USP54 USP6NL USP7 USP8 USP9X USPL1 UTP11 UTP14A UTP15 UTP18 UTP20 UTP23 UTP25 UTP3 UTP4 UTP6 UTRN UTS2B UVRAG UVSSA UXS1
UXT UXT-AS1 VAC14 VAMP1 VAMP2 VAMP3 VAMP4 VAMP7 VAMP8 VANGL1 VANGL2 VAPA VAPB VARS1 VARS2 VASH1 VASH2 VASN VASP VAT1 Vault-3 VAV1 VAV2 VAV3 VAV3-AS1
VAX2 VCAM1 VCAN VCAN-AS1 VCF1 VCF2 VCL VCP VCPIP1 VCPKMT VDAC1 VDAC2 VDAC3 VDR VEGFA VEGFD VEPH1 VESTAR VEZF1 VEZT VGF VGLL3 VGLL4 VHL VILL
VIM VIM-AS1 VIPAS39 VIPR1 VIRMA VIRMA-DT VIT VKORC1 VLDLR VLDLR-AS1 VMA12 VMA21 VMA22 VMAC VMP1 VN1R108P VN1R2 VN1R38P VN1R67P VN2R10P VNN1 VNN3P VOPP1 VPREB1 VPS11
VPS13A VPS13A-AS1 VPS13B VPS13B-DT VPS13C VPS13D VPS16 VPS18 VPS25 VPS26A VPS26B VPS26C VPS28 VPS29 VPS33A VPS33B VPS33B-DT VPS35 VPS35L VPS36 VPS37A VPS37B VPS37C VPS37D VPS39
VPS41 VPS45 VPS4A VPS4B VPS50 VPS51 VPS52 VPS53 VPS54 VPS72 VPS8 VPS9D1 VPS9D1-AS1 VRK1 VRK2 VRK3 VRTN VSIG1 VSIG10 VSIG10L VSIR VSNL1 VSTM2A VSTM2L VSTM4
VTA1 VTCN1 VTI1A VTI1B VTN VTRNA1-1 VTRNA1-2 VTRNA1-3 VTRNA2-1 VWA1 VWA3A VWA5A VWA5B1 VWA5B2 VWA7 VWA8 VWA8-AS1 VWC2L VWCE VWDE VXN WAC WAPL WAPL-DT WARS1
WARS2 WARS2-AS1 WAS WASF1 WASF2 WASHC2A WASHC2C WASHC2FP WASHC3 WASHC4 WASHC5 WASL WASL-DT WBP1 WBP11 WBP11P1 WBP2 WBP2NL WBP4 WDCP WDFY1 WDFY2 WDFY3 WDFY3-AS2 WDFY4
WDHD1 WDPCP WDR1 WDR11 WDR11-DT WDR12 WDR13 WDR17 WDR18 WDR19 WDR20 WDR24 WDR25 WDR26 WDR27 WDR3 WDR31 WDR33 WDR35 WDR35-DT WDR36 WDR37 WDR38 WDR4 WDR41
WDR43 WDR44 WDR45 WDR45B WDR46 WDR47 WDR48 WDR49 WDR5 WDR53 WDR54 WDR55 WDR59 WDR5B WDR5B-DT WDR6 WDR62 WDR7 WDR7-OT1 WDR70 WDR73 WDR74 WDR75 WDR76 WDR77
WDR81 WDR82 WDR83 WDR83OS WDR86 WDR87 WDR89 WDR90 WDR91 WDR93 WDSUB1 WDTC1 WEE1 WEE2-AS1 WFDC1 WFDC3 WHAMM WHR1 WHRN WHSC1L2P WIPF1 WIPF2 WIPI1 WIPI2 WIZ
WNK1 WNK2 WNK4 WNT1 WNT10A WNT2B WNT3 WNT5A WNT7B WNT9A WNT9B WRAP53 WRAP73 WRN WRNIP1 WSB1 WSB2 WSCD1 WT1 WT1-AS WTAP WTIP WWC1 WWC2 WWC2-AS1
WWC2-AS2 WWC3 WWOX WWOX-AS1 WWP1 WWP2 WWTR1 WWTR1-AS1 XAB2 XBP1 XDH XIAP XIRP1 XIRP2 XIST XKR4 XKR6 XKR7 XKR8 XKR9 XNDC1N XPA XPC XPNPEP1 XPNPEP2
XPNPEP3 XPO1 XPO4 XPO5 XPO6 XPO7 XPOT XPOTP1 XPR1 XRCC1 XRCC2 XRCC3 XRCC4 XRCC5 XRCC6 XRN1 XRN2 XRRA1 XTBD1 XXYLT1 XXYLT1-AS2 XYLB XYLT1 XYLT2 YAE1
YAE1-DT YAF2 YAP1 YAP1-DT YARS1 YARS2 YBEY YBX1 YBX3 YDJC YEATS2 YEATS4 YES1 YIF1A YIF1B YIPF1 YIPF2 YIPF3 YIPF4 YIPF5 YIPF6 YIPF7 YJU2 YJU2B YKT6
YLPM1 YME1L1 YOD1 YPEL2 YPEL3 YPEL3-DT YPEL4 YPEL5 YRDC YTHDC1 YTHDC2 YTHDF1 YTHDF2 YTHDF3 YWHAB YWHAE YWHAG YWHAH YWHAQ YWHAZ YY1 YY1AP1 Y_RNA Z82244.2 Z93241.1
Z93930.2 Z93930.3 Z94721.1 Z95114.1 Z95114.4 Z97198.1 Z97205.2 Z97653.1 Z98752.4 Z99572.1 Z99774.1 Z99943.1 ZACN ZAR1L ZBBX ZBED11 ZBED3 ZBED3-AS1 ZBED4 ZBED5 ZBED5-AS1 ZBED6 ZBED8 ZBED8L ZBP1
ZBTB1 ZBTB10 ZBTB11 ZBTB11-AS1 ZBTB12 ZBTB14 ZBTB16 ZBTB17 ZBTB18 ZBTB2 ZBTB20 ZBTB20-AS3 ZBTB20-AS4 ZBTB21 ZBTB22 ZBTB24 ZBTB25 ZBTB26 ZBTB3 ZBTB33 ZBTB35 ZBTB37 ZBTB38 ZBTB39 ZBTB4
ZBTB40 ZBTB41 ZBTB42 ZBTB43 ZBTB45 ZBTB47 ZBTB48 ZBTB49 ZBTB5 ZBTB6 ZBTB7B ZBTB7C ZBTB8A ZBTB9 ZC2HC1A ZC2HC1B ZC2HC1C ZC3H10 ZC3H11A ZC3H12A ZC3H12B ZC3H12C ZC3H12D ZC3H13 ZC3H14
ZC3H15 ZC3H18 ZC3H3 ZC3H4 ZC3H6 ZC3H7A ZC3H7B ZC3H8 ZC3HAV1 ZC3HAV1L ZC3HC1 ZCCHC10 ZCCHC14 ZCCHC17 ZCCHC2 ZCCHC24 ZCCHC4 ZCCHC7 ZCCHC8 ZCCHC9 ZCRB1 ZCWPW1 ZCWPW2 ZDBF2 ZDHHC1
ZDHHC11 ZDHHC12 ZDHHC14 ZDHHC16 ZDHHC17 ZDHHC18 ZDHHC2 ZDHHC20 ZDHHC21 ZDHHC23 ZDHHC24 ZDHHC3 ZDHHC4 ZDHHC5 ZDHHC6 ZDHHC7 ZDHHC8 ZDHHC8BP ZDHHC9 ZEB1 ZEB1-AS1 ZEB2 ZEB2-AS1 ZER1 ZFAND1
ZFAND2A ZFAND2A-DT ZFAND2B ZFAND3 ZFAND3-DT ZFAND4 ZFAND5 ZFAND6 ZFAS1 ZFAT ZFC3H1 ZFHX2 ZFHX3 ZFHX3-AS1 ZFHX4-AS1 ZFP1 ZFP14 ZFP2 ZFP28 ZFP28-DT ZFP3 ZFP3-DT ZFP30 ZFP36 ZFP36L1
ZFP36L2 ZFP37 ZFP41 ZFP42 ZFP57 ZFP62 ZFP64 ZFP69B ZFP90 ZFP91 ZFP92 ZFPL1 ZFPM1 ZFPM1-AS1 ZFR ZFR2 ZFTA ZFTRAF1 ZFX ZFX-AS1 ZFY ZFYVE1 ZFYVE16 ZFYVE19 ZFYVE21
ZFYVE26 ZFYVE27 ZFYVE28 ZFYVE9 ZG16 ZGLP1 ZGPAT ZGRF1 ZHX1 ZHX1-C8orf76 ZHX2 ZHX3 ZIC2 ZIC4 ZIC5 ZIM2 ZKSCAN1 ZKSCAN2 ZKSCAN2-DT ZKSCAN3 ZKSCAN4 ZKSCAN5 ZKSCAN7P1 ZKSCAN8 ZMAT1
ZMAT2 ZMAT3 ZMAT4 ZMAT5 ZMIZ1 ZMIZ1-AS1 ZMIZ2 ZMPSTE24 ZMYM1 ZMYM2 ZMYM3 ZMYM4 ZMYM5 ZMYM6 ZMYND10 ZMYND11 ZMYND12 ZMYND15 ZMYND19 ZMYND8 ZNF10 ZNF101 ZNF106 ZNF107 ZNF112
ZNF114 ZNF12 ZNF121 ZNF133 ZNF134 ZNF136 ZNF138 ZNF140 ZNF142 ZNF143 ZNF143-AS1 ZNF146 ZNF148 ZNF155 ZNF16 ZNF160 ZNF165 ZNF169 ZNF17 ZNF174 ZNF175 ZNF18 ZNF180 ZNF181 ZNF182
ZNF184 ZNF185 ZNF189 ZNF19 ZNF195 ZNF2 ZNF20 ZNF200 ZNF202 ZNF205 ZNF207 ZNF211 ZNF212 ZNF213 ZNF213-AS1 ZNF217 ZNF219 ZNF22 ZNF22-AS1 ZNF221 ZNF222 ZNF223 ZNF224 ZNF225 ZNF225-AS1
ZNF226 ZNF227 ZNF229 ZNF23 ZNF230 ZNF230-DT ZNF232 ZNF232-AS1 ZNF233 ZNF234 ZNF235 ZNF236 ZNF236-DT ZNF24 ZNF248 ZNF25 ZNF25-DT ZNF250 ZNF251 ZNF252P ZNF252P-AS1 ZNF253 ZNF254 ZNF256 ZNF26
ZNF260 ZNF263 ZNF264 ZNF266 ZNF267 ZNF268 ZNF271P ZNF273 ZNF274 ZNF276 ZNF276-AS1 ZNF277 ZNF277-AS1 ZNF28 ZNF280A ZNF280B ZNF280C ZNF280D ZNF281 ZNF282 ZNF283 ZNF284 ZNF285 ZNF286A ZNF286B
ZNF287 ZNF292 ZNF296 ZNF3 ZNF30 ZNF300 ZNF300P1 ZNF302 ZNF304 ZNF316 ZNF317 ZNF318 ZNF319 ZNF32 ZNF320 ZNF321P ZNF322 ZNF324 ZNF324B ZNF326 ZNF329 ZNF331 ZNF333 ZNF335 ZNF337
ZNF337-AS1 ZNF33A ZNF33B ZNF34 ZNF341 ZNF341-AS1 ZNF343 ZNF346 ZNF347 ZNF35 ZNF350 ZNF354A ZNF354B ZNF354C ZNF358 ZNF362 ZNF366 ZNF367 ZNF37A ZNF37BP ZNF382 ZNF383 ZNF384 ZNF385A ZNF385C
ZNF385D-AS2 ZNF391 ZNF394 ZNF395 ZNF397 ZNF398 ZNF407 ZNF407-AS1 ZNF408 ZNF41 ZNF410 ZNF414 ZNF417 ZNF418 ZNF419 ZNF420 ZNF423 ZNF425 ZNF426 ZNF426-DT ZNF428 ZNF43 ZNF430 ZNF431 ZNF432
ZNF433 ZNF433-AS1 ZNF436 ZNF436-AS1 ZNF438 ZNF44 ZNF440 ZNF441 ZNF443 ZNF444 ZNF445 ZNF446 ZNF449 ZNF45 ZNF451 ZNF460 ZNF460-AS1 ZNF461 ZNF462 ZNF468 ZNF470 ZNF470-DT ZNF473 ZNF474 ZNF475
ZNF479 ZNF48 ZNF480 ZNF484 ZNF485 ZNF487 ZNF488 ZNF490 ZNF491 ZNF496 ZNF500 ZNF501 ZNF502 ZNF503 ZNF503-AS2 ZNF506 ZNF507 ZNF510 ZNF511 ZNF511-PRAP1 ZNF512 ZNF512B ZNF513 ZNF514 ZNF516
ZNF516-DT ZNF517 ZNF518A ZNF519 ZNF521 ZNF524 ZNF525 ZNF526 ZNF527 ZNF529 ZNF529-AS1 ZNF530 ZNF532 ZNF540 ZNF542P ZNF543 ZNF544 ZNF546 ZNF547 ZNF548 ZNF549 ZNF550 ZNF551 ZNF552 ZNF554
ZNF555 ZNF557 ZNF558 ZNF559 ZNF559-ZNF177 ZNF561 ZNF561-AS1 ZNF562 ZNF564 ZNF565 ZNF566 ZNF566-AS1 ZNF567 ZNF568 ZNF569 ZNF56P ZNF57 ZNF570 ZNF571 ZNF572 ZNF573 ZNF574 ZNF575 ZNF576 ZNF577
ZNF579 ZNF580 ZNF581 ZNF584 ZNF585A ZNF585B ZNF586 ZNF587 ZNF587B ZNF589 ZNF592 ZNF593 ZNF594 ZNF594-DT ZNF596 ZNF597 ZNF598 ZNF599 ZNF600 ZNF605 ZNF606 ZNF606-AS1 ZNF607 ZNF608 ZNF609
ZNF610 ZNF611 ZNF613 ZNF614 ZNF615 ZNF616 ZNF619 ZNF620 ZNF621 ZNF622 ZNF623 ZNF627 ZNF628 ZNF629 ZNF638 ZNF639 ZNF641 ZNF644 ZNF646 ZNF649 ZNF649-AS1 ZNF652 ZNF652-AS1 ZNF653 ZNF654
ZNF655 ZNF660 ZNF664 ZNF668 ZNF669 ZNF670 ZNF670-ZNF695 ZNF671 ZNF672 ZNF674 ZNF674-AS1 ZNF675 ZNF678 ZNF680 ZNF682 ZNF684 ZNF687 ZNF687-AS1 ZNF688 ZNF689 ZNF691 ZNF691-DT ZNF692 ZNF692-DT ZNF695
ZNF696 ZNF697 ZNF7 ZNF70 ZNF700 ZNF701 ZNF703 ZNF704 ZNF705A ZNF706 ZNF708 ZNF709 ZNF71 ZNF710 ZNF710-AS1 ZNF711 ZNF713 ZNF714 ZNF717 ZNF718 ZNF721 ZNF724 ZNF736 ZNF74 ZNF740
ZNF746 ZNF747 ZNF747-DT ZNF749 ZNF75A ZNF75D ZNF76 ZNF761 ZNF764 ZNF765 ZNF766 ZNF767P ZNF768 ZNF77 ZNF770 ZNF771 ZNF772 ZNF773 ZNF774 ZNF775 ZNF775-AS1 ZNF776 ZNF778 ZNF778-DT ZNF780A
ZNF780B ZNF781 ZNF782 ZNF783 ZNF784 ZNF785 ZNF786 ZNF787 ZNF789 ZNF79 ZNF791 ZNF792 ZNF799 ZNF8 ZNF8-DT ZNF8-ERVK3-1 ZNF800 ZNF805 ZNF808 ZNF81 ZNF813 ZNF816 ZNF816-ZNF321P ZNF818P ZNF821
ZNF823 ZNF827 ZNF83 ZNF830 ZNF833P ZNF837 ZNF839 ZNF84 ZNF84-DT ZNF841 ZNF843 ZNF845 ZNF850 ZNF850-DT ZNF852 ZNF860 ZNF862 ZNF865 ZNF875 ZNF878 ZNF879 ZNF888 ZNF891 ZNF892 ZNF91
ZNF92 ZNFX1 ZNG1A ZNG1E ZNG1F ZNHIT1 ZNHIT2 ZNHIT3 ZNHIT6 ZNRD2 ZNRF1 ZNRF2 ZNRF3 ZNRF3-AS1 ZP1 ZP2 ZP3 ZPBP2 ZPLD1 ZPR1 ZRANB2 ZRANB2-DT ZRANB3 ZRSR2 ZSCAN12
ZSCAN16 ZSCAN16-AS1 ZSCAN18 ZSCAN2 ZSCAN20 ZSCAN21 ZSCAN22 ZSCAN23 ZSCAN25 ZSCAN26 ZSCAN29 ZSCAN30 ZSCAN31 ZSCAN32 ZSCAN5A ZSCAN5A-AS1 ZSCAN9 ZSWIM1 ZSWIM2 ZSWIM3 ZSWIM4 ZSWIM6 ZSWIM7 ZSWIM8 ZSWIM9
ZW10 ZWILCH ZWINT ZXDA ZXDB ZXDC ZYG11A ZYG11B ZYX ZYXP1 ZZEF1 ZZZ3
